Organism: Bos taurus
Source: Gene Ontology annotations
Aspect: biological process
Evidence codes: IEA electronic annotation; ISS sequence or structural similarity

Genes annotated directly (3):
- NAGK (N-acetylglucosamine kinase): involved in, ISS; IEA
- SLC15A3 (solute carrier family 15 member 3): involved in, IEA
- SLC15A4 (solute carrier family 15 member 4): involved in, ISS; IEA

GO term: positive regulation of nucleotide-binding oligomerization domain containing 2 signaling pathway
Any process that activates or increases the frequency, rate, or extent of the nucleotide-binding oligomerization domain containing 2 (NOD2) pathway.
Identifier: GO:0070434
Synonyms: positive regulation of NOD2 signaling pathway; positive regulation of nucleotide-binding oligomerization domain containing 2 signalling pathway
Parent terms: is a positive regulation of nucleotide-binding domain, leucine rich repeat containing receptor signaling pathway; is a regulation of nucleotide-binding oligomerization domain containing 2 signaling pathway
Regulates: positively regulates nucleotide-binding oligomerization domain containing 2 signaling pathway
